Organism: Homo sapiens
Source: miEAA, GO Annotations mature

microRNAs (1):
hsa-miR-181c-5p

microRNA set: microglial cell activation (GO:0001774)
